Transcription factor: HEYL (hes related family bHLH transcription factor with YRPW motif like)
Species: Homo sapiens
Database: ChEA3 tissue library, innate immunity
Content: genes co-expressed with the factor in samples of this tissue

Co-expressed genes (300):
TPD52L2, COL9A2, RPS6KA2, TREML1, PTGS1, PPT1, AHRR, PPP1R2P4, CPNE2, UAP1L1, TMEM250, CCL21, SSBP4, GRAMD4, HMGA1P1, CITED4, MAFB, CCDC149, DMRT2, RGL2, EEPD1, ZNF280A, EXOC3, FOXL2, NAB2,
AGT, PRR32, MAGEB2, ABHD17A, RP11-550F7.1, MTSS1, OTX1, LMNA, DYNLT5, PABPC4, CAP1, YBX1P1, TPCN1, RTL5, NKX6-1, MLNR, AP2A2, PLOD3, ENTR1, ERMAP, KNOP1P1, DPEP1, RAB3IL1, SLC36A1, FUCA1,
NKX2-4, PLA2G15, NELFB, C3orf80, ZFP69, LMTK1, RP11-726G23.10, TMEM86A, SLC7A8, ZNF629, CYP19A1, MIER2, LIMS1, HPCAL1, APBB1IP, C3orf62, PITHD1, XAGE1A, ZNF703, NISCH, FOXE1, SHOX2, ABHD12, ZFP69B, C8orf58,
TBC1D9B, RASAL1, SORBS3, NFYC, IER5L, PRSS36, ECM1, VAV3, RAB5C, MAP1S, GLMP, PLEKHO2, CARS1P2, SCAMP2, GPX1, NT5C1A, INAVA, PCDHGA11, FCGRT, CENPB, RP11-201K10.3, APOC2, TATDN2, LGMN, HOMER3,
LZTS2, SHISA4, ITGB5, TMEM37, CAPZB, CD180, SMAP2, ZMPSTE24, PLCB3, CCDC92, ADORA3, FAM78A, RAP1A, SP9, SMAD6, ZNF768, RABL6, SIRT2, RP11-685B14.3, CHST13, AGAP3, KCNQ1, CIROZ, C9, GNPDA1,
DNASE2, XAGE1B, LACC1, ANKH, BMP8B, P2RY11, PKDCC, SPA17, TEF, SCAMP4, PLBD2, SPNS2, NID1, CLTA, TRPM2, WHRN, TMEM51, DCAF12L1, PWWP2B, DNAJC5, YBX1, HMGN2P6, ULBP2, KCNAB2, STAB1,
PLEC, TPST2, GRN, NPC2, STK40, XYLT1, HPS1, EPHB2, RNPEPL1, RXRB, TPBGL, CTD-2620I22.2, FAM151A, SYT6, LPAR6, KREMEN2, APMAP, PGAP3, TMEM203, SRF, RNF224, CLEC11A, CCAR2, FAM20C, BAX,
TADA3, IGSF22, ADAP2, NBPF4, AP1B1, ROBO4, SLC22A31, MYO1E, ITGA5, HGSNAT, CASKIN2, C11orf68, MACROH2A1, PAQR4, EXO5, CSPG4P13, THBD, UBAC1, DENND4B, ZFYVE19, CRYL1, AC255361.1, IFFO1, SH3TC1, CLN6,
PRELID3A, EMC10, MPP1, TBX18, MYO9B, UBE2Q1, USF2, SLC2A8, AC008746.10, HS1BP3, P3H1, HDAC11, LRFN4, TM2D2, HS3ST1, TNFRSF11A, ULK3, RP3-336K20__B.2, PINLYP, PCSK6, IFNGR2, LEMD2, TWIST1, RNASE1, SH3GL1,
ALX4, HMGA1, ADAMTS8, CERS2, LYL1, RCN3, ARMC9, MELTF, GYPC, TOR4A, ADAMTS15, TFEB, RASA3, BARX1, CFL1, VASP, PI4K2A, RNF166, ISM1, TRPM8, STARD3, UCN2, VPS18, CSF1R, SH3BP5L,
PHETA1, LYPLA2, TOLLIP, PECAM1, CAMK1, CEBPA, RENBP, PDE1B, CD163L1, TMTC1, BTBD6, SFXN3, ENG, ATP6V0A1, DUSP9, RAB7B, MARVELD1, BRI3, GAS7, SNX8, AR, ARPC4, SELENOP, XRCC1, HAVCR2,
SLC10A3, TPRG1L, HCN2, STK32C, SPATA31F3, RUSC2, DMRT3, RP11-216L13.17, PHF23, SLC34A3, TESK1, LGI2, LRRC3B, STX1A, DISP1, RAB1B, CNRIP1, RPS4Y1, CRYBB1, STK10, TMEM184B, TOMM40L, LILRB5, DDAH2, MAP7D1
